Meckel syndrome 3
Mus musculus, Alliance of Genome Resources disease annotations

A Meckel syndrome that has material basis in an autosomal recessive mutation of the TMEM67 gene on chromosome 8q22.1.

Identifier: DOID:0070117
Synonyms: Meckel-Gruber Syndrome, Type 3; Meckel syndrome type 3; MKS3
Parent terms: is a Meckel syndrome; is a polycystic kidney disease; is a Encephalocele; is a Ciliary Motility Disorders
Evidence codes: IEA electronic annotation

Associated genes (1):
- Tmem67 (transmembrane protein 67): implicated via orthology, IEA based on TMEM67 (Hsa), Tmem67 (Rno), tmem67 (Dre)
